Organism: Mus musculus
Source: miEAA, GO Annotations indirect mature

microRNAs (17):
mmu-miR-1b-5p, mmu-miR-297b-3p, mmu-miR-3060-3p, mmu-miR-466a-3p, mmu-miR-466b-3p, mmu-miR-466c-3p, mmu-miR-466d-3p, mmu-miR-466e-3p, mmu-miR-466f-3p, mmu-miR-466m-3p, mmu-miR-466n-3p, mmu-miR-466o-3p, mmu-miR-466p-3p, mmu-miR-467f, mmu-miR-467g, mmu-miR-664-3p, mmu-miR-669m-3p

microRNA set: positive regulation of lactation (GO:1903489)
